# PMC8346571-41467 2021 25105 MOESM6 ESM.xlsx-m6Am up-Unnamed 3

Organism: Homo sapiens
Source: Enrichr library Rummagene signatures
Set type: gene sets mined from supplementary tables of open-access papers
Resource: https://rummagene.com/

Labelled up (49):
NOSIP, TSHZ1, TNFRSF10A, TMEM126A, DYRK2, TNFRSF10B, BAG3, RBFOX2, GGCX, SPOUT1, EXOC8, DCAF4L1, ILRUN, AGAP3, KHSRP, SATB2, DCAF4, HSPD1, SZRD1, TMEM107, UQCRH, NUP62, KIFBP, TNFRSF10C, ATF3,
TXLNA, BMPR2, EGR1, MOB4, PYM1, CDC25C, ZNF142, CLASP1, RANGRF, TJP1, HSPB1, CRYAB, FOXP1, SNX17, ATG13, ELOC, DCAF4L2, SPRY2, ROBO1, UQCRHL, TNFRSF10D, ABT1, FAM107B, SHOX2

Study: PMC8346571
